# Noninvasive ductal carcinoma

Organism: Homo sapiens
Source: DisGeNET, all sources
Class: Neoplastic Process

Score below 0.1, mostly text-mined (8):
- CACNB1 (calcium voltage-gated channel auxiliary subunit beta 1)
- ERBB2 (erb-b2 receptor tyrosine kinase 2)
- GRB7 (growth factor receptor bound protein 7)
- TLE1 (TLE family member 1, transcriptional corepressor)
- STARD3 (StAR related lipid transfer domain containing 3)
- NPDC1 (neural proliferation, differentiation and control 1)
- MIR21 (microRNA 21)
- MIR98 (microRNA 98)

UMLS: C0861353
